microRNA set: Srxn1
Species: Mus musculus
Database: miEAA, miRTarBase mature

microRNAs (7):
mmu-miR-1195 mmu-miR-128-3p mmu-miR-24-3p mmu-miR-3089-5p mmu-miR-466i-3p mmu-miR-665-3p mmu-miR-804
